Organism: Homo sapiens
Source: ChEA3 tissue library, liver
Content: genes co-expressed with the factor in samples of this tissue

Co-expressed genes (300):
ZBTB43, CLK1, ZNF548, CCNT2, SRSF5, ZNF721, MCL1, ZNF700, KLF6, ARAP2, SRSF11, ZNF841, ZSCAN18, ZNF266, REV1, FBXW7, ZNF329, IRF1, ZNF136, SPRY2, ZNF419, TSPOAP1, ZNF878, MALT1, TSC22D2,
DDX5, ZNF549, N4BP2L2, IRF8, CBLB, PRP4K, SMC5, NFKBIZ, ZNF224, ZNF655, ZNF10, MARCHF7, RP11-488L18.4, SEC31B, CENPC, WEE1, HNRNPDL, CSRNP1, BTG1, RBL2, GSDMB, HAUS3, IL4R, ERN1, SDC4,
CREBZF, CRY1, LONRF2, CLK4, STAG3L5P, PNRC1, RSRC2, ABHD18, TTC14, TRIB1, STAT4, DOP1A, THOC1, CARD11, ZNF559, DMTF1, RBM25, VNN3P, CEP95, PTGDR, ID2, ZNF875, HEMK1, LPAR6, SPATA2P1,
ZNF44, LY9, RBM5, ATG16L1, RSRP1, CLUHP3, USP12, TSTD2, ZNF140, SF3B1, FNBP4, IL18R1, PCF11, ZNF84, FAM76B, RASA2, RP11-278L15.6, MDM2, PPP1R15A, DENND1C, HEATR5B, ZNF800, ZFP36, RIPK4, HELQ,
SERPINB8, PAXBP1, KLRB1, PTPN22, INPP5D, PPP4R3A, SNIP1, RBM6, DENND1B, MORC3, ARGLU1, RBM39, ZBTB11, CD244, ZNF418, MIDEAS, OFD1, PTPN4, SCAF11, PDCD4, TRIM52, LMBR1L, SENP6, CCDC186, CYLD,
RP11-288H12.3, RP11-403I13.10, DUSP1, PPP1R15B, ZC3H7A, ZNF577, YPEL2, DUSP6, CHD2, SESN1, WASH5P, ATF3, SRSF7, OGA, FASLG, UBE2D3, RASGRP1, CD160, GPAT3, TBC1D10C, NFATC2, PNISR, RNF146, SYNRG, NKTR,
ZNF160, UBR2, ELF2, TRAF5, IL2RB, EPC1, RNF125, IKZF3, ZSWIM6, ZNF544, TANK, RP11-182I10.2, CFLAR, ARHGAP9, TRAPPC10, CLDN1, NECAP1, TIGIT, ZNF432, CMTR2, ZNF789, CCL3, AKAP8, NAA25, KBTBD2,
FOS, ZNF440, CCL4, LCK, SOCS6, JAK1, ZNF235, CD6, JMJD7-PLA2G4B, TMEM161B, AHSA2P, ZNF799, RND1, MAP4K1, PILRB, ZNF430, ZNF24, PRKCH, KLK4, TRBJ1-5, KDM6A, NR2C1, USP47, KLRC1, RRN3P1,
MSANTD2, USP25, ZNF417, RALGDS, DIP2A, ZNF493, LTN1, EOMES, BTAF1, GPBP1, ZNF304, CCL4L2, RGS1, WDR11, RNF149, TNKS2, ARL5B, PIK3CA, TSC22D3, GZMK, ETNK1, KLRK1, NSUN6, TMX3, CLEC2D,
CHD1, BTG2, ZNF791, WDSUB1, GOLGA6L5P, TXK, KLRF1, PPWD1, PRPF38B, TCERG1, ICE2, PARP8, FBXO11, ZNF671, STK17A, MDM4, DPH7, SMAD4, SYTL3, RCBTB2, SLC19A2, YPEL1, RP11-452K12.6, LONRF3, ELL2,
ERCC5, IVNS1ABP, LPO, ZNF256, WDR75, OSBPL2, ADAM3A, ZNF780B, PLEKHA1, YTHDC1, RP4-742C19.12, UPP1, PER2, ABCA9, UBA6, ACAP1, LAT2, INPP4A, ZNF606, NCR1, CXCR6, ZDHHC17, NFKBIA, CCNL2P1, KMT5B,
VEGFA, PLEKHA7, INO80D, RP11-354B3.1, KRABD5, ZBTB1, SLC4A10, NLRC3, BACH1, FYB2, CD69, C21orf91, ZXDC, ZNF708, KRT73, TRBJ1-2, PTPRC, DNALI1, ZNF567, OTUD4, HERC2P3, DCAF5, ZMAT1, MEAF6, CYTH1

Transcription factor: ZNF274 (zinc finger protein 274)
